# D-glucuronate transmembrane transport

Organism: Caenorhabditis elegans
Source: Gene Ontology annotations
Aspect: biological process
Evidence codes: IEA electronic annotation

The process in which D-glucuronate, the D-enantiomer of glucuronate, is transported across a lipid bilayer, from one side of a membrane to the other.

Genes annotated directly (1):
- slc-17.1 (Sialin): involved in, IEA

Identifier: GO:0042874
Parent terms: is a glucuronate transmembrane transport
